# Arginine and proline metabolism

Organism: Mus musculus
Source: miEAA, KEGG mature

microRNAs (63):
mmu-miR-149-5p, mmu-miR-19b-3p, mmu-miR-486b-5p, mmu-miR-486a-5p, mmu-miR-450b-5p, mmu-miR-652-3p, mmu-miR-669k-3p, mmu-miR-146a-5p, mmu-miR-532-3p, mmu-miR-210-3p, mmu-miR-758-3p, mmu-miR-9-5p, mmu-miR-675-3p, mmu-miR-129-5p, mmu-miR-582-5p, mmu-miR-3091-3p, mmu-miR-362-5p, mmu-miR-301b-3p, mmu-miR-665-3p, mmu-miR-298-5p, mmu-miR-339-5p, mmu-miR-324-3p, mmu-miR-33-3p, mmu-miR-3082-5p, mmu-miR-199a-5p,
mmu-miR-328-3p, mmu-miR-1955-3p, mmu-miR-382-3p, mmu-miR-29b-1-5p, mmu-miR-3059-5p, mmu-miR-1896, mmu-miR-5135, mmu-miR-706, mmu-miR-709, mmu-miR-871-5p, mmu-miR-10a-5p, mmu-miR-1192, mmu-miR-574-5p, mmu-miR-30e-5p, mmu-miR-409-3p, mmu-miR-34b-5p, mmu-miR-466i-5p, mmu-miR-676-3p, mmu-miR-669h-3p, mmu-miR-495-3p, mmu-miR-139-5p, mmu-miR-466k, mmu-miR-687, mmu-miR-5119, mmu-miR-466l-5p,
mmu-miR-122-5p, mmu-miR-344f-3p, mmu-miR-466d-5p, mmu-miR-27a-3p, mmu-miR-181a-5p, mmu-miR-340-5p, mmu-miR-669b-5p, mmu-miR-10b-5p, mmu-miR-145a-5p, mmu-miR-692, mmu-miR-3086-3p, mmu-miR-2861, mmu-miR-331-3p
